voltage-gated potassium channel activity
Xenopus tropicalis, Gene Ontology annotations

Enables the transmembrane transfer of a potassium ion by a voltage-gated channel. A voltage-gated channel is a channel whose open state is dependent on the voltage across the membrane in which it is embedded.

Identifier: GO:0005249
Synonyms: voltage gated potassium channel activity; voltage-dependent potassium channel activity; voltage-gated potassium ion channel activity; voltage-sensitive potassium channel
Parent terms: is a potassium channel activity; is a voltage-gated monoatomic cation channel activity
Child terms with annotated genes: inward rectifier potassium channel activity (26); delayed rectifier potassium channel activity (15); open rectifier potassium channel activity (2); outward rectifier potassium channel activity (20); voltage-gated potassium channel activity involved in cardiac muscle cell action potential repolarization (1)
Aspect: molecular function
Evidence codes: IBA biological aspect of ancestor; IEA electronic annotation

Genes annotated directly (3):
- hcn4 (hyperpolarization activated cyclic nucleotide gated potassium channel 4): enables, IBA
- lrrc52 (leucine rich repeat containing 52): enables, IBA
- rhbdf1 (rhomboid 5 homolog 1): enables, IBA

Genes annotated directly: enables, IEA (45):
cnga2, cnga3, cnga4, kcna1, kcna10, kcna2, kcna3, kcna4, kcna5, kcna6, kcna7, kcnab1, kcnab2, kcnab3, kcnb1, kcnb2, kcnc1, kcnc2, kcnc4, kcnd1, kcnd2, kcnd3, kcne1, kcne2, kcne3,
kcne4, kcnf1, kcng1, kcng2, kcng3, kcng4, kcnh1, kcnh2, kcnh6, kcnh7, kcnh8, kcns1, kcns2, kcns3, kcnv1, kcnv2, LOC100491227, LOC100494007, LOC100497714, snap25

Genes annotated directly: enables, IEA; IBA (12):
kcnq1 kcnq4 kcnq3 kcnh3 LOC100492908 hcn1 kcnq5 LOC100492237 kcnh5 kcnq2 kcnh4 hcn2

Further genes annotated to more specific terms (40):
kcnj5, kcnj2, kcnj12, XB5727110, kcnk2, kcnt1, kcnk12, kcnj13, kcnk10, LOC100489771, kcnj3, kcnt2, kcnj16, kcnj10, kcnk3, kcnj6, LOC116410223, kcnj20, kcnj14, kcnk9, kcnj8, kcnj11, kcnj4, LOC101731658, kcnk6,
kcnk7, kcnk5, LOC100492899, kcnk18, kcnj1, LOC100495085, kcnj15, LOC108644721, kcnk16, kcnj22, kcnj9, kcnk4, kcnk1, kcnt2l, kcnk15
